TELITHROMYCIN
Homo sapiens, DGIdb

Targets (5):
- AR (androgen receptor): DTC
- CYP3A4 (cytochrome P450 family 3 subfamily A member 4): PharmGKB
- KCNH2 (potassium voltage-gated channel subfamily H member 2): PharmGKB
- MRPL36 (mitochondrial ribosomal protein L36): inhibitor; ChEMBL
- RPSA (ribosomal protein SA): inhibitor; ChEMBL
